NONMMUG016425
Mus musculus, miEAA, NPInter precursor

microRNAs (6):
mmu-mir-23a, mmu-mir-421, mmu-mir-494, mmu-mir-374b, mmu-mir-23b, mmu-mir-212
